# PMC3644282-1471-2164-14-110-S3.xls-Contextual Gene Set TCGA-GBM-BARX2 BARX2

Organism: Homo sapiens
Source: Enrichr library Rummagene transcription factors
Set type: gene sets mined from supplementary tables of open-access papers
Resource: https://rummagene.com/

Genes (116):
ANAPC16, ANKRD44, ART4, ART5, ASPSCR1, B3GALNT1, BCAP31, BIRC7, BMP5, BOP1, BPTF, BRD1, C2CD4B, CCNYL1, CCNYL2, CCNYL3, CD7, CDC42EP1, CDCA8, CRACD, CTNNA2, CTSG, DHX35, DKK2, DNAH1,
EHF, EPN2, ETV5, EVI5, EXO5, FAM135A, FCRL2, FGFRL1, FOXE3, FPR1, GALNS, GNG10, GPX2, GRHL2, HCN2, HEYL, HNRNPH2, HSPB6, IFT22, IGBP1, IGBP1C, IL15RA, IL17RB, ITPK1, IWS1,
KATNAL1, KIAA0319L, KLC4, KLF12, KLHL23, KPNA2, KRT19, LRRC37A, LRRC37A2, LRRC37A3, LRRC37B, LUZP2, MCM10, MEOX1, MNMIP1, MPZL3, MRM3, MRPL15, MRPL35, MS4A1, NIPSNAP3A, NIPSNAP3B, NUP210L, OSTF1, PDK3,
PELO, PHLDA3, POLR2A, PRPF8, PTOV1, RAB43, RERE, RFESD, RNF26, RPS27L, SAMD4B, SEC11C, SH2B1, SLC30A7, SLC67A1, SMIM7, SMNDC1, SPACA1, SPON1, SUV39H2, SZT2, TAF15, TCAP, TIGD5, TLR4,
TOMM20, TRAK1, TRAM1, TRIM52, TSPAN10, UBA6, VPS36, WDR18, WNK3, WNT4, YAP1, ZNF486, ZNF506, ZNF679, ZNF722, ZNF735

Study: PMC3644282
